Sudden infant death syndrome
Homo sapiens, Enrichr library Jensen DISEASES

Set type: genes associated with a disease
Resource: http://diseases.jensenlab.org/

Genes (27):
ACADM ACADVL ADCYAP1 CAV3 CHRNA4 CKAP5 CTNNBL1 FOS GPD1L HTR1A KCNH2 KCNQ1 KNOP1 MAOA MGAM PHOX2B PIGL SCN5A SLC6A4 SNTA1 TAC1 TH TPH1 TRDN TSPYL1
ZBED1 ZNF106
